GO term: preribosome
Species: Xenopus tropicalis
Database: Gene Ontology annotations
Description: Any complex of pre-rRNAs, ribosomal proteins, and associated proteins formed during ribosome biogenesis.
Identifier: GO:0030684
Parent terms: is a ribonucleoprotein complex
Child terms with annotated genes: 90S preribosome (29); preribosome, large subunit precursor (15); preribosome, small subunit precursor (12); small-subunit processome (42)
Aspect: cellular component
Evidence codes: IEA electronic annotation

Genes annotated directly (1):
- nsa2 (NSA2, ribosome biogenesis homolog): part of, IEA

Further genes annotated to more specific terms (73):
wdr3, utp23, nop14, mrto4, ftsj3, nip7, rps7, pdcd11, pwp2, rpf1, ngdn, mak16, znf622, nol6, LOC116408633, fcf1, rrp1b, emg1, bysl, nop58, rrp7a, utp25, LOC116408634, wdr12, pno1,
dcaf13, noc2l, rcl1, nat10, tbl3, ebna1bp2, utp6, krr1, LOC101733645, nop9, wdr74, utp15, bop1, utp11, wdr75, wdr46, bms1, fbl, noc4l, wdr36, rps19bp1, utp20, nob1, rps13, rps3a,
nop56, srfbp1, rrp15, LOC100488585, utp3, ltv1, utp18, rrp9, mphosph10, riok1, ppan, LOC116406508, utp4, nol10, snu13, kri1, riok2, slx9, utp14a, imp3, riok3, imp4, pes1
